Cell type: LRL_315, allen brain
Species: Homo sapiens
Database: Human Reference Atlas ASCT+B tables
Located in: pons
Organ: allen brain
References: Siletti, Kimberly et al. 2022. "Transcriptomic diversity of cell types across the adult human brain." bioRxiv. https://doi.org/10.1101/2022.10.12.511898; https://doi.org/10.1101/2022.10.12.511898

Gene markers (3):
MME, SMOC1, TENT5A
